dUTP diphosphatase activity
Schizosaccharomyces pombe, Gene Ontology annotations

Catalysis of the reaction: dUTP + H2O = dUMP + H+ + diphosphate.

Identifier: GO:0004170
Synonyms: dUTP pyrophosphatase activity
Parent terms: is a nucleoside triphosphate diphosphatase activity
Aspect: molecular function
Evidence codes: IBA biological aspect of ancestor; IEA electronic annotation

Genes annotated directly (1):
- dut1 (deoxyuridine 5'-triphosphate nucleotidohydrolase): enables, IEA; IBA
